ureteric bud invasion
Rattus norvegicus, Gene Ontology annotations

The process in which the ureteric bud grows along its axis and contributes to the formation of the metanephros.

Identifier: GO:0072092
Parent terms: is a developmental growth involved in morphogenesis; part of ureteric bud elongation; part of metanephric renal vesicle formation
Aspect: biological process
Evidence codes: IBA biological aspect of ancestor; ISO sequence orthology

Genes annotated directly (3):
- Fmn1 (formin 1): acts upstream of or within, ISO
- Kif26b (kinesin family member 26B): acts upstream of or within, ISO | involved in, IBA
- Sall1 (spalt-like transcription factor 1): acts upstream of or within, ISO | involved in, ISO
